# TCMDC-125587

Organism: Homo sapiens
Source: DGIdb

Targets (5):
- NTSR1 (neurotensin receptor 1): DTC
- EHMT2 (euchromatic histone lysine methyltransferase 2): DTC
- IDH1 (isocitrate dehydrogenase (NADP(+)) 1): DTC
- GMNN (geminin DNA replication inhibitor): DTC
- ATXN2 (ataxin 2): DTC
